Organism: Mus musculus
Source: Alliance of Genome Resources disease annotations
Evidence codes: IEA electronic annotation

Associated genes (1):
- Hoxd10 (homeobox D10): implicated via orthology, IEA based on HOXD10 (Hsa)

Disease: congenital vertical talus
A connective tissue disease characterized by dislocation of the talonavicular joint with vertical orientation of the talus and rigid dorsal dislocation of the navicular, equinus deformity of the calcaneus, abduction deformity of the forefoot, and contracture of the soft tissues of the hind- and mid-foot that has material basis in heterozygous mutation in the HOXD10 gene on chromosome 2q31.1.
Identifier: DOID:0111568
Synonyms: Charcot-Marie-Tooth Disease, Foot Deformity of; congenital convex foot; congenital rocker-bottom foot; CVT; HOXD10-RELATED DISORDER; pes valgus, congenital convex
Parent terms: is a autosomal dominant disease; is a Charcot-Marie-Tooth disease; is a connective tissue disease; is a Congenital Foot Deformities
